Organism: Candida tropicalis MYA-3404
Source: Gene Ontology annotations
Aspect: molecular function
Evidence codes: IEA electronic annotation

Genes annotated directly: enables, IEA (45):
- CTRG_01060 (uncharacterized protein)
- CTRG_03114 (cytochrome P450)
- SLD1 (Sld1p)
- DIT2 (putative cytochrome)
- CTRG_05457 (uncharacterized protein)
- SUR2 (sphingosine hydroxylase)
- CTRG_04767 (uncharacterized protein)
- OLE1 (stearoyl-CoA 9-desaturase)
- ALK2 (Alk2p)
- CTRG_03760 (uncharacterized protein)
- CYC1 (cytochrome c)
- CTRG_01129 (uncharacterized protein)
- CTRG_03930 (uncharacterized protein)
- CTRG_01406 (uncharacterized protein)
- CTRG_01493 (assimilatory sulfite reductase (NADPH) hemoprotein subunit)
- CTRG_01219 (uncharacterized protein)
- GLT1 (glutamate synthase (NADH))
- CTRG_00171 (uncharacterized protein)
- CTRG_00583 (3-hydroxyanthranilate 3,4-dioxygenase)
- ERG25 (methylsterol monooxygenase)
- CTRG_02659 (uncharacterized protein)
- CYT1 (ubiquinol--cytochrome-c reductase catalytic subunit)
- CTRG_02658 (uncharacterized protein)
- CTRG_01732 (uncharacterized protein)
- ERG5 (C-22 sterol desaturase)
- ERG251 (Erg251p)
- OFD1 (oxidative DNA demethylase)
- ALK8 (Alk8p)
- CTRG_00011 (uncharacterized protein)
- CTRG_02663 (uncharacterized protein)
- CTRG_05994 (uncharacterized protein)
- CTRG_05862 (uncharacterized protein)
- NCP1 (Ncp1p)
- ISU1 (iron-binding protein)
- CTRG_01149 (NAPDH-dependent diflavin reductase)
- CTRG_04772 (succinate dehydrogenase membrane anchor subunit)
- SDH4 (Sdh4p)
- CTRG_05855 (uncharacterized protein)
- ERG11 (sterol 14-demethylase)
- CTRG_02725 (uncharacterized protein)
- YHB5 (Yhb5p)
- ALK6 (Alk6p)
- ERG3 (C-5 sterol desaturase)
- CDG1 (Cdg1p)
- CTRG_03115 (cytochrome P450)

Further genes annotated to more specific terms (3):
- YFH1 (ferroxidase)
- CTRG_04847 (uncharacterized protein)
- TRR1 (thioredoxin-disulfide reductase)

GO term: iron ion binding
Binding to an iron (Fe) ion.
Identifier: GO:0005506
Synonyms: iron binding
Parent terms: is a transition metal ion binding
Child terms with annotated genes: ferrous iron binding (2); ferric iron binding (3)
